hemopericardium
Homo sapiens, Harmonizome dataset DISEASES Text-mining Gene-Disease Association Evidence Scores

A pericardial effusion that results from blood in the pericardial sac. (Human Disease Ontology, DOID_11482)

Set type: disease
Association: gene-disease associations from automated text-mining of biomedical literature
Measurement: association by text-mining

Genes (17):
- KCNK6 (potassium two pore domain channel subfamily K member 6)
- MAP9 (microtubule associated protein 9)
- WIPF2 (WAS/WASL interacting protein family member 2)
- HAND2 (heart and neural crest derivatives expressed 2)
- PLAT (plasminogen activator, tissue type)
- NDUFS4 (NADH:ubiquinone oxidoreductase subunit S4)
- FBN1 (fibrillin 1)
- F12 (coagulation factor XII)
- NPPB (natriuretic peptide B)
- PER2 (period circadian regulator 2)
- CYP3A4 (cytochrome P450 family 3 subfamily A member 4)
- PER1 (period circadian regulator 1)
- TBX1 (T-box transcription factor 1)
- F9 (coagulation factor IX)
- F7 (coagulation factor VII)
- TNNT2 (troponin T2, cardiac type)
- F8 (coagulation factor VIII)
